microRNA set: Golgi cisterna (GO:0031985)
Species: Homo sapiens
Database: miEAA, GO Annotations indirect mature

microRNAs (236):
hsa-miR-193b-3p hsa-miR-301b-3p hsa-miR-8084 hsa-miR-29b-2-5p hsa-miR-1252-3p hsa-miR-507 hsa-miR-607 hsa-miR-212-5p hsa-miR-4768-5p hsa-miR-2682-3p hsa-miR-663b hsa-miR-4789-3p hsa-miR-6780a-5p hsa-miR-3671 hsa-miR-19a-3p hsa-miR-516b-5p hsa-miR-214-5p hsa-miR-6809-3p hsa-miR-6507-3p hsa-miR-3142 hsa-miR-4762-3p hsa-miR-30b-5p hsa-miR-299-5p hsa-miR-4726-3p hsa-miR-6744-3p
hsa-miR-324-3p hsa-miR-5692c hsa-miR-1296-5p hsa-miR-5590-3p hsa-miR-5580-5p hsa-miR-15a-5p hsa-miR-6799-5p hsa-miR-144-3p hsa-miR-124-3p hsa-miR-219b-3p hsa-miR-2355-5p hsa-miR-6514-3p hsa-miR-17-3p hsa-miR-6856-5p hsa-miR-519d-3p hsa-miR-6499-3p hsa-miR-4797-5p hsa-miR-155-5p hsa-miR-4527 hsa-miR-1-3p hsa-miR-6758-5p hsa-miR-508-3p hsa-miR-29c-3p hsa-miR-6787-3p hsa-miR-7106-5p
hsa-miR-4684-5p hsa-miR-1468-3p hsa-miR-200b-3p hsa-miR-3928-3p hsa-miR-130b-5p hsa-miR-6513-5p hsa-miR-1205 hsa-miR-6833-3p hsa-miR-320b hsa-miR-1184 hsa-miR-3680-3p hsa-miR-20b-5p hsa-miR-557 hsa-miR-3150b-5p hsa-miR-24-3p hsa-miR-26b-5p hsa-miR-6840-3p hsa-miR-550a-5p hsa-miR-1233-3p hsa-miR-190a-5p hsa-miR-4667-3p hsa-miR-4697-3p hsa-miR-1273h-5p hsa-miR-30c-1-3p hsa-miR-656-5p
hsa-miR-518c-5p hsa-miR-515-3p hsa-miR-450b-5p hsa-miR-4724-5p hsa-miR-127-5p hsa-miR-4695-3p hsa-miR-93-5p hsa-miR-3163 hsa-miR-6805-3p hsa-miR-30a-5p hsa-miR-877-3p hsa-miR-6851-3p hsa-miR-3158-5p hsa-miR-548g-5p hsa-miR-128-3p hsa-miR-5683 hsa-miR-134-5p hsa-miR-544a hsa-miR-6715b-3p hsa-let-7c-5p hsa-miR-7154-3p hsa-miR-4257 hsa-miR-6735-3p hsa-miR-6718-5p hsa-miR-450a-1-3p
hsa-miR-6502-3p hsa-miR-4295 hsa-miR-3666 hsa-miR-203b-5p hsa-miR-3689a-3p hsa-miR-142-5p hsa-miR-5691 hsa-miR-765 hsa-miR-7107-5p hsa-miR-6753-3p hsa-miR-6811-3p hsa-miR-455-3p hsa-miR-106a-3p hsa-miR-6894-5p hsa-miR-10b-3p hsa-miR-30b-3p hsa-miR-374a-5p hsa-miR-454-3p hsa-miR-9-5p hsa-miR-130b-3p hsa-miR-148a-3p hsa-miR-590-3p hsa-miR-17-5p hsa-miR-1271-3p hsa-miR-149-3p
hsa-miR-5008-5p hsa-miR-4460 hsa-miR-302f hsa-miR-429 hsa-miR-4650-5p hsa-miR-6796-3p hsa-miR-369-3p hsa-miR-3065-3p hsa-miR-6741-3p hsa-miR-6503-5p hsa-miR-6779-5p hsa-miR-3913-5p hsa-miR-20a-5p hsa-miR-3190-3p hsa-miR-6736-3p hsa-miR-3689c hsa-miR-181a-5p hsa-miR-198 hsa-miR-19b-3p hsa-miR-190b-5p hsa-miR-466 hsa-miR-7108-5p hsa-miR-1470 hsa-miR-101-3p hsa-miR-142-3p
hsa-miR-7107-3p hsa-miR-7113-5p hsa-miR-30c-2-3p hsa-miR-218-5p hsa-miR-186-3p hsa-miR-1245b-5p hsa-miR-491-3p hsa-miR-4782-3p hsa-miR-4727-3p hsa-miR-4733-5p hsa-miR-1229-3p hsa-miR-106b-5p hsa-miR-1236-3p hsa-miR-5692b hsa-miR-33b-3p hsa-miR-16-5p hsa-miR-6785-5p hsa-miR-548aw hsa-miR-6764-5p hsa-miR-1277-5p hsa-miR-1915-3p hsa-miR-887-5p hsa-miR-152-3p hsa-miR-3122 hsa-miR-6807-5p
hsa-miR-6781-3p hsa-miR-6837-5p hsa-miR-4255 hsa-miR-301a-3p hsa-miR-3920 hsa-miR-130a-3p hsa-miR-6883-5p hsa-miR-30e-5p hsa-miR-30c-5p hsa-miR-1234-3p hsa-miR-3192-3p hsa-miR-30d-5p hsa-miR-100-3p hsa-miR-3646 hsa-miR-29a-5p hsa-miR-374b-5p hsa-miR-7-5p hsa-miR-4685-5p hsa-miR-6788-5p hsa-miR-98-5p hsa-miR-412-5p hsa-miR-200c-3p hsa-miR-122b-5p hsa-miR-6077 hsa-miR-4762-5p
hsa-miR-548c-3p hsa-miR-331-3p hsa-miR-550a-3-5p hsa-miR-766-5p hsa-miR-219a-5p hsa-miR-5571-3p hsa-miR-6766-3p hsa-miR-7845-5p hsa-miR-7854-3p hsa-miR-3176 hsa-miR-4728-5p hsa-miR-148b-3p hsa-miR-3529-3p hsa-miR-659-3p hsa-miR-493-3p hsa-miR-93-3p hsa-miR-3922-3p hsa-miR-548aj-5p hsa-miR-548x-5p hsa-miR-4643 hsa-miR-4757-5p hsa-miR-4445-5p hsa-miR-581 hsa-miR-548f-5p hsa-miR-519e-3p
hsa-miR-586 hsa-miR-200a-3p hsa-miR-568 hsa-miR-132-3p hsa-miR-383-3p hsa-miR-1225-3p hsa-miR-4668-5p hsa-miR-140-5p hsa-miR-3689b-3p hsa-miR-376a-2-5p hsa-miR-3150a-5p
